Disease: Recurrent Malignant Glioma
Species: Homo sapiens
Database: DisGeNET, all sources
UMLS: C4684861
Class: Neoplastic Process

Score below 0.1, mostly text-mined (13):
EGFR, HLA-A, ASS1, CA9, FLT1, KDR, LDHA, MGMT, MMP2, MMP9, TGFB2, WT1, UGT1A1
